# PMC10178416__F2

Organism: Homo sapiens
Source: Harmonizome dataset PFOCR Pathway Figure Associations 2024
Set type: pathway
Association: protein-pathway associations extracted from figures in published literature
Measurement: association by literature curation

Schematic drawing presenting signaling pathways affected by ferulic acid (Pathway Figure Optical Character Recognition, )

Genes (8):
TGFB1, SMAD7, TLR4, SMAD4, SMAD2, SMAD3, BAX, KEAP1

Study: PMC10178416
Link: https://pfocr.wikipathways.org/figures/PMC10178416__F2.html
